# congenital diaphragmatic hernia

Organism: Drosophila melanogaster
Source: Alliance of Genome Resources disease annotations
Evidence codes: IEA electronic annotation

A diaphragm disease characterized by the lack of development of all or part of the diaphragm, which results in an abnormal opening that allows the stomach and intestines to move into the chest cavity and crowd the heart and lungs.

Associated genes (31):
- Ance (Angiotensin converting enzyme): marker via orthology, IEA based on Ace (Rno)
- 5-HT2B (5-hydroxytryptamine (serotonin) receptor 2B): marker via orthology, IEA based on Htr2a (Rno)
- ppk28 (pickpocket 28): marker via orthology, IEA based on Scnn1b (Rno)
- CG3328 (uncharacterized protein): implicated via orthology, IEA based on MYRF (Hsa)
- Sod3 (Superoxide dismutase 3): marker via orthology, IEA based on Sod1 (Rno)
- Sod2 (Superoxide dismutase 2 (Mn)): marker via orthology, IEA based on Sod2 (Rno)
- LRP1 (LDL receptor protein 1): implicated via orthology, IEA based on Lrp1 (Mmu)
- Acer (Angiotensin-converting enzyme-related): marker via orthology, IEA based on Ace (Rno)
- Sox15 (Sox box protein 15): implicated via orthology, IEA based on Sox7 (Mmu)
- Sod1 (Superoxide dismutase 1): marker via orthology, IEA based on Sod1 (Rno)
- ppk8 (pickpocket 8): marker via orthology, IEA based on Scnn1b (Rno)
- ppk (pickpocket): marker via orthology, IEA based on Scnn1b (Rno)
- CG7497 (uncharacterized protein): marker via orthology, IEA based on Ptger1 (Rno), Ptgir (Rno)
- svp (seven up): implicated via orthology, IEA based on Nr2f2 (Mmu)
- sli (slit): marker via orthology, IEA based on Slit2 (Rno), Slit3 (Rno) | implicated via orthology, IEA based on Slit3 (Mmu)
- ush (u-shaped): implicated via orthology, IEA based on ZFPM2 (Hsa), Zfpm2 (Mmu)
- Pvr (PDGF- and VEGF-receptor related): implicated via orthology, IEA based on Pdgfra (Mmu)
- pnr (pannier): implicated via orthology, IEA based on Gata4 (Mmu) | marker via orthology, IEA based on Gata6 (Rno)
- Cbl (Cbl proto-oncogene): marker via orthology, IEA based on Cbl (Rno)
- nej (nejire): marker via orthology, IEA based on Ep300 (Rno)
- Fim (Fimbrin): implicated via orthology, IEA based on PLS3 (Hsa), Pls3 (Mmu)
- ppk12 (pickpocket 12): marker via orthology, IEA based on Scnn1b (Rno)
- ppk16 (pickpocket 16): marker via orthology, IEA based on Scnn1b (Rno)
- sfl (sulfateless): implicated via orthology, IEA based on Ndst1 (Mmu)
- cos (costa): implicated via orthology, IEA based on Kif7 (Mmu) | marker via orthology, IEA based on Kif7 (Rno)
- Nach (nach): marker via orthology, IEA based on Scnn1b (Rno)
- Nos (Nitric oxide synthase): marker via orthology, IEA based on Nos3 (Rno)
- ATP7 (ATP7): marker via orthology, IEA based on Atp7a (Rno)
- SerT (Serotonin transporter): marker via orthology, IEA based on Slc6a4 (Rno)
- dpp (decapentaplegic): marker via orthology, IEA based on Bmp4 (Rno)
- CG31075 (uncharacterized protein): implicated via orthology, IEA based on ALDH1A2 (Hsa)

Further genes annotated to more specific terms (1):
mgl

Identifier: DOID:3827
Synonyms: agenesis of hemidiaphragm; Bochdalek hernias; CDH; congenital diaphragmatic defect; congenital diaphragmatic defects; congenital diaphragmatic hernias
Parent terms: is a physical disorder; is a Congenital Abnormalities; is a Diaphragmatic Hernia
Child terms with annotated genes: Donnai-Barrow syndrome (1)
